negative regulation of androgen receptor signaling pathway
Canis lupus familiaris, Gene Ontology annotations

Any process that decreases the rate, frequency, or extent of the androgen receptor signaling pathway.

Identifier: GO:0060766
Synonyms: negative regulation of androgen receptor signalling pathway
Parent terms: is a negative regulation of intracellular steroid hormone receptor signaling pathway; is a regulation of androgen receptor signaling pathway
Regulates: negatively regulates androgen receptor signaling pathway
Aspect: biological process
Evidence codes: IEA electronic annotation

Genes annotated directly: involved in, IEA (11):
FOXH1, HDAC1, HEYL, NCOR1, NCOR2, PHB1, PIAS2, SFRP1, TCF21, TCF7L2, ZBTB7A
